tissue homeostasis
Homo sapiens, Gene Ontology annotations

A homeostatic process involved in the maintenance of an internal steady state within a defined tissue of an organism, including control of cellular proliferation and death and control of metabolic function.

Identifier: GO:0001894
Parent terms: is a anatomical structure homeostasis; part of multicellular organismal-level homeostasis
Child terms with annotated genes: retina homeostasis (47); epithelial structure maintenance (36); maintenance of blood-brain barrier (33); maintenance of lens transparency (8); bone resorption (17); homeostasis of number of cells within a tissue (8); inhibition of non-skeletal tissue mineralization (3); cartilage homeostasis (2)
Aspect: biological process
Evidence codes: IDA direct assay; IEA electronic annotation; ISS sequence or structural similarity; NAS non-traceable author statement; TAS traceable author statement

Genes annotated directly (7):
- CD34 (CD34 molecule): involved in, IDA (occurs in dental pulp) PMID:12939361
- CUBN (cubilin): involved in, NAS PMID:11994745
- SCX (scleraxis bHLH transcription factor): involved in, ISS (occurs in connective tissue)
- PERP (p53 apoptosis effector related to PMP22): involved in, ISS; IEA
- BARD1 (BRCA1 associated RING domain 1): involved in, TAS PMID:15782130
- SOX9 (SRY-box transcription factor 9): involved in, ISS; IEA
- P2RX4 (purinergic receptor P2X 4): involved in, NAS PMID:17264311

Genes annotated directly: involved in, IEA (6):
- YAP1 (Yes1 associated transcriptional regulator)
- COL3A1 (collagen type III alpha 1 chain)
- PRICKLE1 (prickle planar cell polarity protein 1)
- BAP1 (BRCA1 associated deubiquitinase 1)
- WWTR1 (WW domain containing transcription regulator 1)
- ASCL3 (achaete-scute family bHLH transcription factor 3)

Further genes annotated to more specific terms (151):
BBS10, MFSD2A, ZNF675, MUC6, JAM2, MIP, CLDN12, NOTCH1, TJP3, ATP1B2, FREM2, F2R, NXNL2, ARAP1, WHRN, NR1I2, NFKBIZ, USH1C, VSIG1, PTH, CXADR, DMD, FREM1, SLC28A2, ITGB1,
APBB2, STK39, DRAM2, ABCC8, PECAM1, HTR4, LCA5, STRAP, BBS1, BBS4, IL7, POC1B, IL6, CDH3, IQCB1, MKKS, F11R, PROM1, MUC2, CLDN1, CRACD, MUC13, TUBA1A, CLDN5, ANGPT1,
USP45, ILDR1, PRDX5, USH1G, FOXC1, TPP1, VPS13B, RAB3D, TFF1, TRAF6, ABCC6, PRRC1, ANKH, BBS2, CDHR1, TLR4, PCDH15, MAK, TLR9, GCNT2, BSG, IL17A, MIR204, INAVA, CRB2,
IL10RA, PBLD, GJB6, JAM3, RP1L1, NPHP3, SH3GL2, ARMS2, RAB28, NOS3, USH2A, CNGB1, SRC, CLDN3, MUC4, ALPL, TFF2, RAC2, SCRIB, HSPB1, TULP1, GPR55, FREM3, TMEM216, ESRRB,
ACTG1, CDH5, NOD2, VEGFA, LAMA2, GJA1, VCL, TFF3, ACTB, FRAS1, NXNL1, GNAS, OCLN, CDH23, PIWIL4, CLRN1, SLC2A1, SLC39A8, PKP3, ALDH1A1, RDH12, ESAM, RBP4, PRKACA, ADCY6,
RPE65, WNK3, BBS12, SLC1A1, ANK3, XIAP, GNAQ, PTK2B, TJP2, SPATA7, CIB2, LSR, LAMC1, SLC12A2, SOD1, RP1, COMP, ADGRV1, CCDC66, TJP1, LACRT, PTH1R, ACP5, TNFSF11, SERPINA3,
CHMP4B
